# polyamine metabolic process

Organism: Dictyostelium discoideum
Source: Gene Ontology annotations
Aspect: biological process
Evidence codes: IEA electronic annotation

The chemical reactions and pathways involving polyamines, any organic compound containing two or more amino groups.

Genes annotated directly (1):
- spsA (hypothetical protein): involved in, IEA

Further genes annotated to more specific terms (4):
odc ddcB dhps amd1

Identifier: GO:0006595
Synonyms: polyamine metabolism
Parent terms: is a biogenic amine metabolic process
Child terms with annotated genes: polyamine biosynthetic process (4); spermine metabolic process (1); spermidine metabolic process (3); putrescine metabolic process (2)
